# ZBED2 (zinc finger BED-type containing 2)

Organism: Homo sapiens
Source: ChEA3, ARCHS4 co-expression library
Content: the 300 genes whose expression follows the factor's most closely across public RNA-seq samples

Co-expressed genes (300):
IL2RA, FURIN, CTLA4, SH2D2A, LIF, FOXP3, TNFRSF4, CCR4, ICOS, CD28, ZC3H12D, CISH, TNFRSF18, ITK, GZMB, IL12RB2, CD7, ZBTB32, HDAC7, IL2RB, IRF4, IL9, IFNG, DUSP4, GPR171,
VDR, NFKB2, IL21, PLAGL2, CARD11, HUWE1, BHLHE40, LAG3, MYO1G, BATF, CD5, STRIP2, SYTL3, CCL1, TNFSF8, CD6, MAF, EDEM1, CARMIL2, TNFAIP8, STAT3, BICDL1, PPP1R16B, TNFSF14, PGAM1,
LTA, CYTIP, SLAMF1, CD2, RASSF5, PCED1B, BCL2, NDFIP2, GBP2, ETS1, XCL2, PSD4, TAP1, STAT5A, XCL1, STING1, SFXN1, RAB27A, NOP14, MTHFD2, RPL23AP31, DOCK10, CCL4, TIGIT, PIM3,
TRAF1, IL2RG, TRIM53BP, TRAC, PDCD1, RBPJ, ISY1-RAB43, ZNF395, EXOC2, LONP1, PTPN7, TNFRSF9, BIRC3, INPP4B, ARID5A, ASXL1, PRDM1, WARS1, IL21R, CCND3, SLA, RNF213, RNF19A, IL4R, FNBP1,
TNF, DDIT4, SLC43A3, BATF3, MDFIC, RAC2, FYN, SNX9, MCM6, EED, F5, KLHL6, GJB3, KRT24, STK17B, SEMA7A, COL17A1, IKZF1, CD3E, PIM2, DDX21, MCOLN2, JAK3, SLC7A1, TMPRSS6,
TMPRSS3, PHF19, SP140, STK4, SOCS1, IL32, RASAL3, TBX21, MLLT6, RASGRP1, TRAF3, LY75, LCP1, UBALD2, STAT5B, ENO1, CRTAM, STAT1, PSMB8, LRRC8C, AIM2, IFI16, MALT1, TCF19, RELB,
FOSL2, PKM, LCP2, DDX39A, LAMA3, SLC38A5, LAT, CCL4L2, APOBEC3G, SUSD6, PSME2, PPP6R1, HIVEP3, SEMA4D, MTHFD1L, NFATC1, GJB5, CXCR3, WDR36, CYFIP2, CLPP, NFATC2, MBD2, SATB1, PTPRC,
KRT5, CLEC2D, KCNN4, FGFBP1, NOLC1, PPTC7, STAT6, BACH2, PTPN1, CD3D, CD48, ATXN2L, SIAH2, RAB8B, SERPINB5, CCR12P, NCAPD2, SH2D1A, ZAP70, LAMB3, CCND2, RFTN1, SQOR, NEMP1, IL2,
DOCK2, PRKCH, CMAHP, TNIP1, CD226, CAB39, IFFO2, IL27RA, SIT1, HIVEP2, LAMC2, HNRNPF, LEF1, LRRFIP1, ANXA8L1, KCNAB2, TESPA1, HAPLN3, HCG4P5, SMG9, NFKB1, TRAT1, LPXN, SLC75A1, CSRNP1,
CORO1A, EHD4, ACAP1, MYH9, NUP188, SHMT2, TAB2, ANXA8, CDV3, TAP2, HSPA8, TTC7A, SAMSN1, A2ML1, KIF21B, FTH1P22, STIP1, CD40LG, LYST, LDHA, DIAPH1, CSK, APOBEC3C, SEPTIN1, TRBC2,
SBNO2, TNS4, LBH, CD8A, ARAP2, UPK1B, AGFG1, TNFRSF25, MAP2K1, CHD3, EML3, PATL1, MAPKAPK3, IMPDH2, LPIN2, NUP210, ZDHHC5, SMAP2, EEF1A1, GNA15, MSN, NAT10, ITPR3, KISS1R, GPR87,
KRT6A, RAVER1, SCEL, TRBV30, ZNF282, TCF20, YARS1, PPM1M, BZW1P2, CD4, KRT17, SPOCK2, SLAMF6, RANGAP1, DENND2D, MTA2, ACTR3, THEM5, POLD1, ELK1, INCENP, MPZL3, ITGB4, LMNB1, SNRPA
